# MP_PULMONARY_VALVE_STENOSIS

Organism: Mus musculus
Source: MSigDB 2026.2.Mm, Mammalian Phenotype Ontology

abnormal narrowing or constriction of the pulmonary valve

Members (13):
- Galnt1 (polypeptide N-acetylgalactosaminyltransferase 1)
- Dnah11 (dynein, axonemal, heavy chain 11)
- Phc1 (polyhomeotic 1)
- Fgfrl1 (fibroblast growth factor receptor-like 1)
- Ntf3 (neurotrophin 3)
- Hey2 (hairy/enhancer-of-split related with YRPW motif 2)
- Cplane1 (ciliogenesis and planar polarity effector 1)
- Ackr3 (atypical chemokine receptor 3)
- Tfap2a (transcription factor AP-2, alpha)
- Adam19 (ADAM metallopeptidase domain 19)
- Ntrk3 (neurotrophic tyrosine kinase, receptor, type 3)
- Hbegf (heparin-binding EGF-like growth factor)
- Gata4 (GATA binding protein 4)

Exact source: MP:0006128
